microRNA set: IFI6
Species: Homo sapiens
Database: miEAA, miRTarBase mature

microRNAs (2):
- hsa-miR-1225-3p
- hsa-miR-375-3p
